Organism: Homo sapiens
Source: ChEA3 tissue library, all tissues
Content: genes co-expressed with the factor in samples of this tissue

Co-expressed genes (300):
ZNF763 ZBTB8OSP1 ITFG1 PRKN REEP1 LRP1B CDH8 SERINC1 RIPPLY2 AMPH RP11-17M15.2 GRIA2 RP11-14I17.1 PIGUP1 ZNF300 RPL12P47 GNG2 CSMD3 VSTM2A SLC38A8 TERF2IP SCRN3 RP11-746M1.2 FER1L5 POU6F1
GSTA4 ZC2HC1A VWC2L RP11-123N4.4 ZNF737 PNMA2 SLC4A10 CICP3 PCDHB12 RP11-106M3.5 MLLT11 SST FAM90A11 ZNF790 CCDC90B LRP2BP SSBP2 RTN1 TMEM130 GABRA2 CALM2 PCDH11Y SCG3 NOVA1 CLHC1
RP4-614C10.1 RBM18 NEXMIF FNBP1L BEX1 PPIP5K2 RP11-262H14.5 CLEC4GP1 PNMA1 RUNX1T1 TRAPPC11 MATCAP1 MAPK10 WASF1 DLX5 CXADR ROBO1 RGPD5 SGCZ RIC3 RTN3 BMS1P10 AC116050.1 RP11-250H24.6 ZNF674
ERO1B AMN1 TSPAN7 C18orf32 RSPH3 AC073264.6 RP11-191H23.1 PNMA8A GABRA3 HCRTR1 SARAF GAD1 NXPH2 ATL1 KLC1 AC090774.2 TAF13P2 ZNF253 MOAP1 SYT1 STMN1 SLC6A1 PCDHB11 ZSCAN9 GDAP1
PDIK1L MTCO2P27 CLASP2 AC072052.7 FEZ1 KIF3A FXYD6 CCDC112 MEIS2 SLC32A1 PREPL CRMP1 BCO2 SCN8A GPRASP1 INA MAP2 FRRS1L SHTN1 NAP1L5 RP11-54D18.2 TRAM1L1 ANKRD46 NREP EIF1B
POMK CTA-313A17.2 ZNF382 ISCA1 BLCAP ELAVL4 ENO2 ZNF555 MBOAT2 LY6H KLHL7 CCNB1IP1P1 GABARAPL2 FDPSP3 GAD2 ANKRD36B NEUROD1 BEND5 RP11-385J1.3 FBXO3 NSG1 ANKRD12 CD200 MARCHF6 SCN2A
TUBB2A ZCWPW2 TUBA1A WSB1 CTNNA2 CH17-472G23.1 TMEM35A RP11-849F2.7 NOP56P2 AC026369.1 KIFAP3 RP11-1319K7.1 RP11-195E2.2 CLNS1AP1 ZNF713 RBM41 ZBTB8B CH17-140K24.5 TUBB2B H3-3B RAB3A RUFY2 SCN3B MED21 CTD-3006G17.2
RUFY3 CATSPERG TCF23 CCNT2 ZNF780B CACNB4 FASTKD3 RAB33A RAB11FIP1P1 GFRA2 USP11 RP11-56H16.1 CADM1 AP006285.1 AP006285.2 CEP170P1 RPS6KL1 SCN1A TSC22D1 SMIM18 GATAD1 ZNF285 PKIA TUBB2BP1 SMIM17
ARL17B VPS13B PCLO TMEM213 DRAXIN NECAP1 AP3B2 TM2D3 C1orf52 FBXW12 KAT6B DDX25 DLGAP1 NMBR ZNF543 TMTC4 SCAI MAGEE1 GRK7 FOXJ3 ZNF793 TPD52 NRXN3 PCSK2 BEX2
RP5-1000K24.2 ZNF568 BRD9P2 RP11-217O12.1 LDHAL6CP RP11-566K19.12 ELOVL4 SNTG1 BRINP1 PAFAH1B3 FBXL2 SUGT1P3 AASDHPPT NDUFA5 ANKRA2 ZNF19 COG1 GRIA4 ATAD1 CTTNBP2NL DHRS4L1 RAB3IP RAB9B SVOP GS1-304P7.2
MTSS1 ZNF675 CNTN1 PTPN5 DLX6 FRMD3 GNG4 TMOD2 YWHAQ ABHD18 NEK1 ST8SIA3 TMEM59L SLC16A14 TET1P1 ARL15 FRG1HP CBLN4 ICA1L RIMBP2 MYCBPAP RAPGEF6 ZNF835 CADPS ZNF483
LIG4 BSCL2 MAST1 TCTN2 SUSD4 TRPV1 TMEM14A CABP4 ACTR10 ZNF500 GGT3P SPATA6L MAGED4B RP11-454F8.2 NGRN PCMT1 UNC80 CDH18 ATAT1 CDC42BPA STXBP1 BEX4 TMEM105 FAXC AGBL4

Transcription factor: ZNF540 (zinc finger protein 540)
